Organism: Caenorhabditis elegans
Source: WormEnrichr library GO Biological Process AutoRIF
Set type: genes linked to the term through PubMed papers that mention both

Genes (51):
air-2, ajm-1, ani-1, ani-2, ani-3, bir-1, bir-2, cdc-25.1, coh-1, coh-3, cul-3, cyb-3, cyk-1, F46C5.9, goa-1, gpa-16, gpr-1, him-4, ife-1, kin-3, let-99, lig-4, mbk-2, mei-1, mei-2,
mel-26, mex-1, mex-5, mex-6, nud-1, oma-1, ostd-1, pal-1, pie-1, pkc-3, pod-1, pos-1, rec-8, rfl-1, sas-5, scc-1, scc-3, sep-1, smc-3, spd-1, spd-5, spe-11, szy-20, tlk-1, zen-4,
zyg-1

Gene list: mitotic cytokinesis (GO:0000281)
